# receptor ligand inhibitor activity

Organism: Rattus norvegicus
Source: Gene Ontology annotations
Aspect: molecular function
Evidence codes: IBA biological aspect of ancestor; IEA electronic annotation; ISO sequence orthology; ISS sequence or structural similarity

Binds to and decreases the activity of the ligand of a signaling receptor.

Genes annotated directly (7):
- Ttc27 (tetratricopeptide repeat domain 27): enables, IEA
- Nrros (negative regulator of reactive oxygen species): enables, ISS; IEA; ISO
- Cer1 (cerberus 1, DAN family BMP antagonist): enables, IEA; ISO
- Hsp90ab1 (heat shock protein 90 alpha family class B member 1): enables, ISS; ISO
- Ltbp1 (latent transforming growth factor beta binding protein 1): enables, ISS; ISO
- Igfbp2 (insulin-like growth factor binding protein 2): enables, IEA; ISO
- Tmeff1 (transmembrane protein with EGF-like and two follistatin-like domains 1): enables, ISS; IBA; IEA; ISO

Genes annotated directly: enables, ISO (6):
- Lrrc32 (leucine rich repeat containing 32)
- Nbl1 (NBL1, DAN family BMP antagonist)
- Lgals3 (galectin 3)
- Grem1 (gremlin 1, DAN family BMP antagonist)
- Nog (noggin)
- Crhbp (corticotropin releasing hormone binding protein)

Identifier: GO:0141069
Synonyms: signaling receptor ligand inhibitor activity
Parent terms: is a molecular function inhibitor activity
